# mRNA m(6)A methyltransferase activity

Organism: Mus musculus
Source: Gene Ontology annotations
Aspect: molecular function
Evidence codes: IBA biological aspect of ancestor; IDA direct assay; IEA electronic annotation; IMP mutant phenotype; ISO sequence orthology; ISS sequence or structural similarity

Catalysis of the reaction: an adenosine in mRNA + S-adenosyl-L-methionine = an N(6)-methyladenosine in mRNA + H+ + S-adenosyl-L-homocysteine. This activity is the methylation of adenines in mRNA with the consensus sequence RRACH, where R is a purine, and H is C, A, or U.

Genes annotated directly (6):
- Hpd (4-hydroxyphenylpyruvic acid dioxygenase): enables, IEA; ISS; ISO
- Mettl14 (methyltransferase 14, N6-adenosine-methyltransferase subunit): enables, IDA PMID:24394384; IMP PMID:31340148; IEA; ISO
- Mettl16 (methyltransferase 16, N6-methyladenosine): enables, IDA PMID:29262316; IEA; IBA; ISO
- Mettl3 (methyltransferase 3, N6-adenosine-methyltransferase complex catalytic subunit): enables, IMP PMID:24209618; IDA PMID:24394384; IMP PMID:25456834; IMP PMID:25569111; 7 more
- Tmt1a (thiol methyltransferase 1A1): enables, ISO
- Tmt1a3 (thiol methyltransferase 1A3): enables, ISO

Identifier: GO:0001734
Synonyms: mRNA (N6-adenosine)-methyltransferase activity
Parent terms: is a mRNA methyltransferase activity
